aqueduct
Homo sapiens, Harmonizome dataset GeneRIF Biological Term Annotations

Set type: biological term
Association: gene-biological term associations from literature-supported statements describing functions of genes
Measurement: association by literature curation

Genes (7):
- FOXI1 (forkhead box I1)
- SIX1 (SIX homeobox 1)
- ATP6V1B1 (ATPase H+ transporting V1 subunit B1)
- KCNJ10 (potassium inwardly rectifying channel subfamily J member 10)
- GJB2 (gap junction protein beta 2)
- SLC26A4 (solute carrier family 26 member 4)
- ATP6V0A4 (ATPase H+ transporting V0 subunit a4)
